Organism: Homo sapiens
Source: Harmonizome dataset GO Molecular Function Annotations 2025
Set type: molecular function
Association: gene-molecular function associations from curated gene annotations
Measurement: association by literature curation

Genes (31):
ABHD5, AGPAT1, AGPAT2, AGPAT3, AGPAT4, AGPAT5, AWAT2, CRLS1, DGAT1, DGAT2, DGAT2L6, GPAT2, GPAT3, GPAT4, LCLAT1, LPCAT1, LPCAT2, LPCAT3, LPCAT4, LPGAT1, MBOAT1, MBOAT2, MBOAT7, MOGAT1, MOGAT2,
MOGAT3, PLA2G15, PNPLA2, PNPLA3, PNPLA4, TAFAZZIN

Gene set: acylglycerol O-acyltransferase activity
Catalysis of the transfer of an acyl group to an oxygen atom on the acylglycerol molecule. (Gene Ontology, GO_0016411)
Link: http://amigo.geneontology.org/amigo/term/GO:0016411
